Organism: Homo sapiens
Source: miEAA, miRPathDB GO Biological process mature

microRNAs (44):
hsa-miR-4278 hsa-miR-663a hsa-miR-30a-5p hsa-miR-324-3p hsa-miR-100-5p hsa-miR-193b-3p hsa-miR-200a-3p hsa-miR-218-5p hsa-miR-6789-5p hsa-miR-493-3p hsa-miR-615-3p hsa-miR-126-3p hsa-miR-34a-5p hsa-miR-26a-5p hsa-miR-877-3p hsa-miR-92b-3p hsa-miR-1180-3p hsa-miR-331-3p hsa-miR-23a-3p hsa-miR-29a-3p hsa-miR-15a-5p hsa-miR-15b-5p hsa-miR-1296-5p hsa-miR-29b-3p hsa-miR-33a-5p
hsa-miR-125a-5p hsa-miR-27a-3p hsa-miR-195-5p hsa-miR-1-3p hsa-miR-503-5p hsa-miR-16-5p hsa-miR-423-3p hsa-miR-155-5p hsa-miR-22-3p hsa-miR-652-3p hsa-miR-141-3p hsa-miR-149-5p hsa-miR-221-3p hsa-miR-125b-5p hsa-miR-378a-3p hsa-miR-146a-5p hsa-miR-186-5p hsa-miR-31-5p hsa-miR-92a-3p

microRNA set: peptide transport
